increased small RNA 3' adenylation
Schizosaccharomyces pombe, PomBase single-locus phenotype annotations

A cellular process phenotype observed in the vegetative growth phase of the life cycle in which the addition of one or more adenylyl residues to the 3' end of a small RNA (sRNA) molecule occurs to a greater extent than normal.

Identifier: FYPO:0006070
Synonyms: increased small regulatory RNA 3' adenylation; increased small RNA 3' adenylation during vegetative growth; increased sRNA 3' adenylation
Parent terms: is a abnormal RNA processing

Genes whose perturbation gives this phenotype (1):
- tri1 (CAF1 family ribonuclease): tri1delta (deletion, Other) PMID:28541282
